Organism: Homo sapiens
Source: miEAA, GO Annotations indirect mature

microRNAs (99):
- hsa-miR-3675-3p
- hsa-miR-141-3p
- hsa-miR-873-3p
- hsa-miR-548aw
- hsa-miR-2052
- hsa-miR-6864-3p
- hsa-miR-539-5p
- hsa-miR-548f-3p
- hsa-miR-615-3p
- hsa-miR-3187-5p
- hsa-miR-1285-3p
- hsa-miR-382-5p
- hsa-miR-19b-1-5p
- hsa-miR-769-5p
- hsa-miR-6872-3p
- hsa-miR-5196-5p
- hsa-miR-484
- hsa-miR-4769-5p
- hsa-miR-183-5p
- hsa-miR-6849-3p
- hsa-miR-16-5p
- hsa-miR-7151-3p
- hsa-miR-200a-3p
- hsa-miR-548e-3p
- hsa-miR-3672
- hsa-miR-4794
- hsa-miR-30d-5p
- hsa-miR-450b-5p
- hsa-miR-218-5p
- hsa-let-7b-5p
- hsa-miR-335-5p
- hsa-miR-134-3p
- hsa-miR-7703
- hsa-miR-744-5p
- hsa-miR-661
- hsa-miR-6512-3p
- hsa-miR-892b
- hsa-miR-4793-3p
- hsa-miR-4648
- hsa-miR-4684-5p
- hsa-miR-4654
- hsa-miR-6771-3p
- hsa-miR-331-3p
- hsa-miR-92a-3p
- hsa-let-7e-5p
- hsa-miR-5582-3p
- hsa-miR-367-3p
- hsa-miR-502-5p
- hsa-miR-25-3p
- hsa-miR-3934-5p
- hsa-miR-92b-3p
- hsa-miR-548c-3p
- hsa-miR-149-5p
- hsa-miR-3680-3p
- hsa-miR-15b-5p
- hsa-miR-4293
- hsa-miR-32-5p
- hsa-miR-6778-5p
- hsa-miR-125b-5p
- hsa-miR-503-5p
- hsa-miR-612
- hsa-miR-552-3p
- hsa-miR-19b-2-5p
- hsa-miR-4433a-3p
- hsa-miR-766-3p
- hsa-miR-221-3p
- hsa-miR-31-5p
- hsa-miR-548ar-3p
- hsa-miR-507
- hsa-miR-4325
- hsa-miR-1228-3p
- hsa-miR-1233-5p
- hsa-miR-6504-3p
- hsa-miR-3200-3p
- hsa-miR-4747-5p
- hsa-miR-363-3p
- hsa-miR-222-3p
- hsa-miR-6720-5p
- hsa-miR-4786-5p
- hsa-miR-527
- hsa-miR-193b-3p
- hsa-miR-664a-5p
- hsa-miR-30e-5p
- hsa-miR-19a-5p
- hsa-miR-548az-3p
- hsa-miR-548a-3p
- hsa-miR-124-3p
- hsa-miR-518a-5p
- hsa-miR-324-3p
- hsa-miR-6807-5p
- hsa-miR-5189-5p
- hsa-miR-939-3p
- hsa-miR-557
- hsa-miR-6860
- hsa-let-7g-5p
- hsa-miR-495-5p
- hsa-miR-580-3p
- hsa-miR-505-3p
- hsa-miR-508-5p

microRNA set: large ribosomal subunit rRNA binding (GO:0070180)
